CTCF_WERI-Rb-1_hg19_2 (part 3 of 3)
Homo sapiens, Harmonizome dataset ENCODE Transcription Factor Binding Site Profiles

Set type: transcription factor binding site profile
Association: gene-transcription factor binding site profile associations by binding of transcription factor near transcription start site of gene in cell line
Measurement: transcription factor DNA-binding by ChIP-seq

Genes, continued:
PTGR3, CEP120, MRGPRF, H2AC17, ATP7A, PPDPF, IL2RB, NPTX1, SLC13A5, SP2, IFT38, AMZ2P1, ABHD13, PDCD1, BTRC, CHLSN, EGFLAM, CPZ, TAF1B, FGFR4, CARS1, HS3ST1, SLC29A3, ANKIB1, MIR4514,
OSBPL7, TOMM6, TGFA, EDN2, TRMT11, NTPCR, MARCHF7, LINC02875, NELL1, HABP2, LCAT, MIR4531, TNS1, POMC, ARL3, C1QL2, POU4F1, PSMF1, TSTD1, THAP11, RUSC1-AS1, ARPC1A, PUDP, HAUS6, BTG1,
SYT8, S100A3, TCHP, CA13, CLCN2, RGPD8, PLK4, ZMYND10, PKN3, ESS2, SRSF2, ZFP36L2, NCAPG2, LYPD6, ZKSCAN2, TEX19, KIF9, LINC00460, PSCA, ADM, MIPEP, SEC61A2, NWD2, GUCY1B1, MC1R,
QRICH1, SFXN4, GPR132, STXBP1, TIGD7, RPL23A, ENSA, NRXN2, INPP1, MIR129-1, MIR425, MTRF1L, MAML3, PPP1R14A, YWHAH-AS1, MGA, CD59, ENTREP3, PRMT5, WNT8A, RGMA, LINC03040, AVPR1A, LCORL, KCNJ11,
LIN7A, KRTAP5-5, TNIP2, LOC91450, ZNF791, ECD, CDK3, MMP10, AGFG1, H2AC6, FANCI, PLK5, TLCD1, LINC02716, CIBAR1-DT, GNPDA2, GCA, CTXN1, H3-3B, RIF1, KPNA6, NEURL2, SNORA7A, GNLY, RAB11A,
LOC729966, STK10, ABITRAM, ARHGEF17, INSYN2B, MMAA, MIR17, THAP10, KCNH3, WWC1, POFUT2, RALGDS, KCTD8, PLK3, HCN1, BCAP29, IAH1, ADSS2, CNST, PRCP, KCNE1, SHISA6, NOAZFP, GSS, KLHL12,
DUSP9, HPX, TOMM22, TRIM45, PCIF1, ELF3, LYST, D2HGDH, CNKSR2, IGF2BP2, ESPN, ARFRP1, BCL2L12, SLC35F3, C17orf75, C11orf87, ZNF14, SWAP70, ORAI3, AANAT, TIMCC, POP7, MRPL57, NDC1, MGC16025,
ZNF280C, CLOCK, SOCS4, SETBP1, RPS28, ARPC5L, WASF1, NUSAP1, LOC440117, CRLF3, SMIM5, MIR602, PRXL2C, BRSK2, DRC12, ORC2, WDR19, CRY1, KIF5A, TMEM121, MIR564, TMEM208, CCDC107, NOC3L, ANKMY1,
ADD2, SLC33A1, RHOB, ERICH5, NDUFB3, A2ML1, MLLT11, CACYBP, CENPM, PHLDA1, PPFIBP2, FNBP1L, HAUS3, PADI6, MORC2, MGAT4A, TTPAL, SDF4, PRAC2, MAN2B2, FOXQ1, VSTM2B, B3GAT2, SGCE, SPSB2,
MYRF, KIF21B, DGKE, PACS1, ADCY5, SEC61B, IPO9, SATL1, FICD, TESMIN, EPX, MIR449B, UTP3, ATP6V1C1, LCA5L, CFAP184, VWA5B2, BPIFA2, ACTR1B, MLX, CCDC93, MYO1H, SRXN1, FRMD5, DDX23,
MAN2C1, THBS3, HACD3, ZNF511, TAGLN, MIR4253, PRICKLE4, NEFL, PPIF, MUC1, MFAP3L, PSG9, CADPS2, RP9, LRP8, TMEM62, PYROXD1, OLFML2A, HS3ST2, MIR101-1, GUSBP2, EHD2, CCR5, TXNDC9, SULT4A1,
ADAM19, ENDOG, MGAT5B, MED14, CDC37, ACTL10, LOC100507373, MIER3, RBM8A, STAMBPL1, CCDC85A, LOC81691, LDHC, STOX1, TMEM121B, SNAR-G1, F10, UBE2J1, LAPTM4A, YOD1, ACTG2, MAP6D1, LMTK2, SIRT6, TEN1,
THRA, SECISBP2L, MIR4262, CADPS, ATP5F1A, SHBG, C12orf56, IFT22, FAM161A, NPDC1, GSG1L, FFAR1, RAB2B, ZBTB34, DUSP14, ZFR, STK3, POU2AF3, FZD5, FOXG1, ZC3H12C, WDR45, CEACAM3, TTC5, ZNF827,
VTA1, GRID1, TIMP2, DHX34, SNAR-G2, NRP1, TMEM192, VCP, CST5, CNIH1, NUP210, COQ10A, ELP1, GDPD3, LAPTM4B, VPS35, DCAF8, RAP2B, AAAS, KCNJ6, PLIN5, CTRL, PRND, MIR29A, MIR3678,
LOC283335, YY1, UBE2Q2, ZNF251, AFDN-DT, LOC100505622, BRD8, USE1, CCZ1B, ARHGEF39, NFIL3, PGM2L1, ATP6V0E1, AHSA1, PARD6G, P4HA1, TRIM52, CALM2, SLIRP, LOC100132111, ING5, CTCF, NPHP3, ATP6V1A, TMEM42,
INIP, SOX11, KAT5, MYO19, EOLA2, MCUR1, ZNF383, PPP1R3E, RPL36AL, TMCO6, NRG3, PELI2, NID1, KCNS3, MTFR1, ZNF282, LRRC8C-DT, PVRIG, GFI1B, TUBGCP5, FAM47E-STBD1, HDAC7, RNASET2, CRELD1, RASAL1,
ZNF576, ZFP69B, SHISA3, KIAA0319L, KLF4, TMEM63C, SSBP1, KLHDC2, EPDR1, TM7SF3, BRMS1L, CCDC42, PACC1, MAT2A, KMT5B, PSG3, BEST4, PIGV, TRPC4AP, SUFU, CXADR, FXYD3, STX8, FAF1, USP21,
NXPH1, FMO4, CHCHD5, MAPK3, MAPT, HIPK2, ICE1, FARP1, PRSS30P, AVPI1, GJD3, CIBAR1, COLEC12, LOC284023, SAMD4B, TMEM175, CCNI2, MIR655, PCOLCE, AMER2, DUSP23, LRRK1, SOCS5, ANXA7, IPO13,
FXR1, CHRNA5, FUT4, RBFOX1, ERBB4, SLC6A9, ARF6, MIR663B, UNC5B, CMAHP, SLC44A3, WDR70, STK17A, TONSL, SOX15, DOK2, CNTN5, EXOSC6, TFAP2C, HES1, FHIP1A, NTSR1, RASGEF1A, C2CD2, CISH,
ZNF764, ANTXR1, TBC1D9, MIR1181, SPEF1, TBC1D20, ITGA6, NDUFS2, SLC39A8, UQCRH, C6orf141, KIF27, MIR4677, MIR3130-1, POLR2B, ELOVL4, CORIN, MRPL14, DUSP1, TLN1, RHOF, SERINC4, EFNB2, TRIB2, ZNF772,
FKBP2, ZBTB11, WBP2, CCDC92, TSPAN6, RORA, JAKMIP1, PTRHD1, CBR4, PIGF, EPB42, ZBTB17, ICAM1, QPCT, COMTD1, CASKIN2, TBC1D10B, SIGLECL1, LRIG1, MIR197, PPM1D, KCNB1, MINDY2, UBE2A, TBC1D21,
CEP135, PRSS48, NRARP, NEDD4, GALNT7, TTC33, SPSB4, SLC24A3, IGSF22, NDST3, HCRT, LPGAT1, LOC100507600, LRRC1, CNOT6L, IGF2, LETMD1, DTL, RSRP1, MTARC1, BTC, JAM2, AZIN1, NFKBIA, PDIA4,
SNX3, LOC729970, IRX2-DT, MIR4767, AAMP, PARK7, NSG2, DYRK3, VBP1, PAIP1, MORC3, UQCC6, PALM3, VMO1, MAP3K1, CTNNA3, SEPTIN9, ZNF775, STEAP2, NUDT17, FGF18, PHAX, ZNHIT6, WHAMM, WNT1,
POLRMT, NFE2, MIR3190, AIPL1, FLNB, CCSER2, H1-10, COPS8, XPNPEP1, GPR149, NAE1, PIGO, PARP4, ERLIN2, DVL1, FAABTP, PABPC4, SCRN2, CILK1, RGS9, LIMK2, C8orf82, ADIRF, FAM161B, DMC1,
COQ2, WWC2, PREB, AIRIM, BLVRB, ADAM11, SRPK3, RPL11, CYB561, LOC100130417, TFAP2D, ELOVL2, ACTB, PIM1, MIR200C, TUT4, PLEKHH3, LOC153684, HSDL2, MAGI1, IRGQ, COL6A4P1, SENP3, TMEM170A, SEC62,
ZBTB39, TRNP1, GADD45B, DZIP1, MARVELD1, PRKD1, ALKBH1, PLGRKT, SNORA78, RTN4R, RNF220, DDX46, RORC, ITPK1, MLNR, SPTAN1, UTP23, PSORS1C2, TMCC3, MAP2K7, COL1A2, CREB3, ACKR3, RNASE7, KIT,
EIF4E, RPL15, GPR68, CDH12, SFXN5, PKN1, SNRPC, CBX8, ADAMTS9-AS2, MIR3651, CLYBL, CISD3, RNF216, MORC2-AS1, HELZ2, CIAO1, NDST2, ONECUT2, TLCD5, CRABP2, LRRTM3, IGFLR1, COL20A1, KLHL7, ACSF2,
SUGT1P3, TSR1, GTSE1-DT, HAPSTR1, LOC439994, NCOR2, HSPA9, NEU2, ALMS1, CDHR2, SNORD60, MYH7B, CORO2B, DEPDC1B, SLC25A33, CXCR4, TTI1, BUD13, SNORD123, ABHD18, CNNM3, FGF19, RERG, FLJ44511, RMDN1,
SDHAF3, MIR4652, SCAP, POLR2J3, MTIF2, CIART, AARS2, PCDHB14, CAGE1, HS3ST4, TMEM250, SNX2, PLPP5, FAM171B, LOC730101, YWHAG, LIN54, MIR4695, LRIG2, CALCOCO2, RSAD1, KCNN2, PCDHGC3, TSTD2, FKBP11,
IFNAR2, MIR484, SLC9A4, MAP3K13, BLTP3A, CEP192, MGC72080, CPNE1, PIGN, SLC1A2, BIRC2, UBALD1, TMEM52, ATPAF2, SPACDR, CHRM4, OTULINL, CDKN1B, GRIN2A, PSMA1, LOC100131655, ELOVL6, ELMO1, ELOA2, C15orf40,
CCP110, ESPL1, MOXD2P, TIGD6, PHKA2, XPR1, LMNTD2, DDX47, ZNF433, PARP6, MIR31HG, RAPGEF1, SPSB3, CERKL, SEC14L1, KLHL29, STAM2, ERCC4, C2orf66, CNOT11, PSG7, ITPRID2, ROR2, SNX10, FAM20A,
KREMEN2, STT3B, TTC19, CSRP2, SLC66A3, ZNF341, FGF14, UPK2, IFT74, LOC285484, SNORA80B, DIPK1A, ZDHHC23, GGTLC2, VTI1B, ACVR1C, HCG25, CHD5, CLDN4, SLC14A1, STYXL1, PCBP1, VPS45, AVPR1B, MINDY1,
ZNF503-AS1, PCGF2, ABCD1, C1orf56, ANKRD6, MC3R, HAS3, PCDHA8, SCAI, GOLIM4, PPP3CA, PTCHD1, LOC389247, SMIM11, WDR6, NAA38, DISP2, PELO, ADGRB3, EPHB2, PTPRT, LMOD3, ANKRD13B, ST6GAL1, TMEM201,
MTG1, HDAC10, HUNK, ELOF1, QTGAL, C20orf141, MAPKAPK3, ERC2, TMEM185B, RRAGB, FERMT3, CHST2, EPHA5, TARBP1, FBXO32, NRG2, HDAC5, CATSPER4, MIR3684, ARAF, CGREF1, SRSF3, CA11, LINC01551, ZBTB4,
ERBB3, FBXO6, PBLD, LRP11, ZNF800, C9orf50, DLL1, ARAP1, GDF6, CFAP46, WNT7B, RRS1, PRMT2, MSRB1, SEC11C, LOC440600, GPR176, CHMP4A, LRRC58, LMAN2L, IBA57, PIP5K1C, ERCC6L2, ZC3H12A, LINC00323,
SERP1, PIGW, APLN, HNF1A-AS1, FAM218A, MARK1, PLPPR1, TEKT2, LCOR, OSGEPL1, MINAR1, SHISA4, MIR3124, TRIM8, RTBDN, ACOT11, RIOK1, MXI1, IRAK4, GPX8, CRTC1, SLC26A2, SIRT3, KCTD18, TEKT4,
SNHG20, CXXC5, MARVELD2, CARNMT1, KIF1C, PCNX1, P3H4, RPS4X, CAMK2N1, LAMA1, SDCCAG8, ASNSD1, FREM2, ADAM32, RPAP2, GABRA5, FRG1, LINC00273, DDAH2, MIR4443, LOC100133091, CYP2A6, GCLC, GPR50, NOP14,
MIR3188, GNB5, SH2B1, EXOSC2, ADAM8, HOMER3, RHCG, ZNF92, ECI1, LMX1B, IFFO1, NUDT7, HYCC2, HSF2, ABI1, UNC5CL, GMPPA, ZNF664-RFLNA, CPE, PRLHR, ANXA11, MIR4540, PGAP4, SPTB, SNX30,
TMTC4, GPER1, NLGN3, MSL3, ATP6V0C, MIR4672, SNORD36A, EEF1G, CDH2, ZNF491, TOX, TBC1D2, TMEM161A, EPRS1, CHMP6, TSGA10, RSF1, JADE3, FAM8A1, ALAS1, ANAPC5, MRPS2, SRRM1, HSP90AB1, TUBB2B,
SLC66A1LP, TOR2A, EHD3, LOC113230, NFIC, PCDHGA10, PLEKHM2, SEMA5B, CBX4, SLC25A48, FASTKD4, SRF, ARMCX6, FRMD3, TMEM82, GPR62, MIR125B1, RGS7, H2BC26, CSPP1, KDM3B, PHLDB1, JUP, TMEM272, HMG20A,
CHN1, VIRMA, KCNJ3, ODAD1, GRIA4, GPR12, TNIK, TCTN3, SSBP4, TMEM64, IKZF3, LAMC1, LIMD2, LIN52, HIF1AN, LIAS, KLK10, CHMP5, TRPC7, GRAMD1C, HOXC6, LAMB1, TTF2, TBX2, LOC440700,
RETREG2, ZNF767P, TMEM135, UPF1, MREG, TNFAIP2, CHST11, POLR2A, KLHL30, ZNF449, KDM5C, IL1RAPL2, PMVK, GLTP, PABIR1, PEAK1, TRAF2, CISD2, MYNN, HSD17B10, PIK3IP1, POMT2, LRP1, MIR4513, VPS54,
STBD1, PLEKHG2, SFPQ, CDCA7L, SMG7-AS1, DAZAP2, KIF20A, ILK, TBCA, CIITA, YARS2, SMPD4, CELF3, PDSS2, PFKFB4, TCAM1P, MERTK, DDIT3, MIR184, NUDT19, ATP6V0B, CCDC73, ADRA2A, NKX1-2, CARHSP1,
COL8A2, FNDC5, PDS5B, UCP3, SLC30A4, PIM3, TP53I3, SOBP, RAC3, CARMN, MOAP1, LHPP, HTT, MIR636, VEGFA, CARM1, ZNF833P, ARFIP1, SNX19, NDUFB7, CAMK2D, TFEB, H4C2, FUZ, NDUFB10,
EHD4, ID4, BLOC1S5, PCDHGA1, TRIM17, MRPL41, FAS, ZNF281, REEP5, ASTL, PCDHGA4, ANKFY1, HAPLN1, PDGFC, IFNG, UST, ALAD, ZNF512, GINM1, ABHD14B, ADSL, CCPG1, PPP1R3G, PARP1, TIAM1,
OR10T2, CIMAP3, ATOSB, NR2F1, SLC9D1, EFNA2, NR0B1, AP3M1, VSTM4, PCDHB7, NEU1, SLC16A14, ADGRB2, NHERF1, LDLR, PCDHAC1, MBD5, NOL4L, XKR9, GPR63, RNF141, NFATC3, P2RY11, SCN9A, N4BP2,
SPIN1, KCTD12, MXRA7, TENT5A, ANOS1, MIR4655, BOLA3, BMP6, MIR4724, MAP4, NDUFB9, CD55, MRPS5, LYRM9, PAFAH2, SLC50A1, STEAP3, TPGS2, TMEM258, HOOK2, PSMD1, STK4, CCDC47, ZNF593, MDM2,
LINC01963, PRKCA, RTL10, MS4A8, BRD3OS, KHDRBS3, ZNF25, SLC25A5-AS1, IL12A, P2RY1, CGB7, RRAGA, THBS1, XDH, CSTF3, EAF1, UBE2QL1, SH3BP5L, INSIG2, MEGF10, DONSON, SNORD124, ESCO1, OR2L13, ZNF747,
SVIL, TP53, TSSK6, CATSPERZ, SDHAF4, GIMAP8, TEAD2, PTGR1, RPS6KA2, UQCRB, HIPK1, OPN3, TMEM243, MYZAP, VILL, TPT1, ATL2, KHDRBS1, HNRNPK, CD1B, ENTPD7, TMEM101, CCDC63, SPATA6L, RFC2,
CDC42EP1, DACT1, DOCK5, SLC35F4, TMEM200C, FLT1, FGFR1, TMEM130, ACADVL, TDRKH, RNASEH2C, TLCD4-RWDD3, RND2, ELP5, CIB1, TAS2R38, GFOD1, MIMS1, PRODH, FGFBP3, RNU4ATAC, THADA, FOXE1, CIMIP6, TIMM21,
CYP7B1, NLRP6, GCLM, ABCD4, FKSG29, OLFML3, CDK2AP1, ARL6IP6, CPSF3, ADAM17, SF3A3, IGSF11, CPEB1, TBX6, ENOPH1, DHX29, HM13, PAPOLA, TPD52, PTGDS, WARS2, CYB561D2, GAS1, OSBPL3, C9orf163,
ZNF639, THOC3, LINC00472, ARTN, KCND3, PMEPA1, MIR92B, AP2M1, PCDHGA2, COMMD10, FBRSL1, C1QL1, KCNC3, MIR4658, RGS5, SCNN1B, NHS, MAPKBP1, PCDHB2, EXT2, DMAC2L, RABAC1, DDIT4, ELL3, MAP3K3,
BBS12, SLC43A2, AMFR, NOS1AP, BICRA, LOC728730, MFSD8, ZFX, NCOA5, ZHX2, ZNF568, SPG7, BAMBI, ARIH2OS, MMGT1, CGB2, FOXN4, GDAP1L1, RSPO2, CHP1, GDF1, MIR25, SH3BGRL3, TBX10, NTAN1,
ZNF525, DHRS4, UCKL1, UBC, SERF2, CDK5, RUBCN, DDX6, SYN3, BCL2, CASP8, PSTPIP2, NCMAP, PDLIM3, SDHAF2, LRRN3, ADCY1, FXYD7, SH3KBP1, LOC154449, PCDHA7, SLC38A5, PSMD11, LOC646938, WDR97,
MIR138-1, ZFP91-CNTF, VPS36, PTPRM, LRCH1, MTX2, ZNF219, CXorf58, SPAST, PRDM6, CYB561D1, MIR4746, MRFAP1L1, MCFD2, TTC7B, WNT9A, SDF2L1, KLF7, TLE3, HTR5A, KCNIP2, GFRA1, MIR3939, LRRC42, PILRB,
LSR, CASKIN1, NHEJ1, REEP6, WDR90, SIX6, LARP1B, MIR2276, SMARCC1, NCOA2, C1QA, AGA, HBQ1, CPAP, PDRG1, EFNA1, BLM, CTNNB1, METRN, SPAG4, AKAP5, DCAF17, SAMD8, HMOX2, DCP1B,
CDKL4, ARVCF, LOC284950, OTUB1, TRAK2, UCK1, IGFBP7, ZNRD2, ARHGAP19, SPAG9, SLC25A10, ANKRD27, SLC2A7, AP2A2, MIR4274, PAN2, DNAJC25, TM9SF3, NALF2, MGARP, TSACC, THBD, YBX2, TBC1D1, MYCNOS,
KCNA7, WDFY3, MIR365A, SOCS1, FOXJ2, POM121, LTB4R2, SRSF9, TLX1, IFNW1, GDF7, DAZAP1, ARHGAP20, CCN3, RABGAP1L, SMCR5, DENND3, RALBP1, GAREM2, ODR4, PUS7, FIBP, CREG2, CAAP1, BBIP1,
ACTL6A, CCDC39, SNUPN, TNFAIP8, BLOC1S3, RNF152, KLC2, ZNF70, CA2, CSNK1A1, WSCD2, PABPC1, TRMO, RBPJL, C21orf58, SLC2A13, VASP, LMNB1, DESI2, PPP1R3C, PRAME, NECAP2, UBE2Q2P1, ARIH1, ZNF691,
SPP1, GLIS2, ACTL8, TMEM200B, SLC30A3, HLA-L, MEX3B, DTNBP1, B4GALT3, CFDP1, POPDC1, FAM50B, MAP7, SLC9A1, CCDC170, RASAL2, GATAD2B, SLC4A1, STKLD1, LATS2, TWSG1, MIR611, SLC37A4, SIX5, PITPNC1,
SLC7A6, RHEBL1, TPM4, RAB1A, INPP5E, RBM15, LGALS8-AS1, BTD, NOP53, ARB2A, E2F2, GORASP2, TBR1, CRY2, ITGA3, NPY4R, PPP1R26, MRPL23, TMEM267, TPTE2P6, STIP1, FES, KCNH4, COQ6, USP15,
DSN1, FSTL4, SNHG9, SNAI1, SAA3P, SYNJ1, HNRNPL, ANP32E, SLC38A10, RPL6, SYBU, ZCCHC18, LOC100652770, GRB2, BIVM, MOGS, SPATA17, ORC4, ENTPD6, BRF2, IQGAP2, RNF216P1, LOC642852, MIR578, NRN1L,
MIR1238, PSMC5, GGT6, YBX3, PROKR1, CYFIP2, PLXNB3, STC2, BCRP2, ECI2, SLC27A4, CEMP1, ZNF460, SLC22A11, NNAT, EEF2KMT, DPP3, CTSA, AZGP1P1, ANKRD20A5P, SLC15A4, MIR1287, RAB14, DDX55, SLC1A4,
LOC554206, MIR4782, MTUS1, ZNF440, KLHDC10, COL22A1, ZSCAN29, NCBP2, MAFG-AS1, R3HDM1, FRYL, MIR614, POLR3H, GBX2, MYO3A, MIR4254, NFU1, RNU11, MYO1G, DPP6, DSTYK, ACP6, AFMID, ACTR3C, CMTM8,
TICAM2, EML6, CENPS, HCN3, RPL24, MIR210, SNORA70, DLG4, PPP2CB, MIR759, ZMIZ1, PCDH12, CLCNKB, MSH3, CLDN7, NSMCE2, GPRASP1, PARP16, EPC1, HACL1, PLXDC1, COX7B, CREB3L2, SNORD126, PAQR4,
NKAIN4, SNORA17A, GALNT10, OBSL1, SPOPL, CABP1, PCBP3, MIR4674, LOC100130238, NHSL2, SNORD115-7, PLRG1, MIR769, ADAMTSL2, NUDT4, ZC3H7B, METTL24, SOX12, PPIL1, TRAPPC6B, MIR130B, PTPRA, TTLL1, PUS1, BCL7C,
KDELR1, EIF2B5, UBAC2-AS1, ZNF75D, PRIM2, HMGXB3, GRIN2C, TDRD3, SNORD4B, TRIM13, SP5, TNNT2, GPR156, ABTB1, IRF2BP2, GCOM1, RUNDC1, ZDHHC14, MAP2, TRIB3, MIR24-1, MADCAM1, FNTB, RBM22, GALNT12,
DGKD, SYK, PCDHB9, CFAP58, TMEM31, LNX2, C1GALT1, PIWIL3, BTF3, PSMG2, ARHGEF2, CCDC83, DEPDC1, DCTN2, NDNF, ZDHHC8, ADAM23, SERHL2, MMS19, PRECSIT, DUT, MAP3K4, FBXO4, LOC285847, CPS1-IT1,
HSD17B11, SH2B3, TTLL12, KIFC2, MIX23, RWDD3, ZNF302, SLC6A15, SDHC, SRP19, MIR3197, CFAP69, KCNIP4, NHSL1-AS1, ACVR1, OTOP2, ANKK1, NOMO1, PGM2, CNTFR, PNKD, GUCY2EP, CEACAM1, PADI2, NKIRAS2,
TDP1, SIK2, MOB1A, LINC00482, MRPL38, COIL, EPB41L4A-AS1, DNLZ, CAPRIN2, ABCB10, LYSMD3, BICDL2, VPS26A, TTC29, MAPK14, AAMDC, PIH1D2, TRAPPC8, EIF2D, CDK8, TMCC2, MYCL, CMIP, GNAS-AS1, HLCS,
LINC01816, KCNV1, HOMEZ, RNF43, TLN2, MLKL, MEAF6, PIGL, PENK, SPICE1, TMEM74B, SELENOT, TWF1, PRPF40B, LOH12CR2, PANX2, WIPF3, GSE1, PRKAB1, TMPO, SCAND1, NOTCH1, C3orf80, DIP2A, ZNF768,
BDP1, CHUK, SNORA17B, MATN2, SYNPO2, NT5DC1, PEX7, GEM, LENEP, MAP6, WDR33, PRPF40A, SETD2, CELF1, LRRC3C, SLC5A10, PPP1R7, NPFF, DCLRE1A, ADRA2C, SGMS2, CHRNE, IQCC, PPP1CB, TMEM167B,
NPPA-AS1, ABTB3, SPOCK1, C12orf71, DMTN, DENND1B, TMEM181, RUNDC3A, ZGPAT, CLUL1, C1orf35, ERP27, CRB2, ABCA7, AGO2, CDC25B, ITPRIPL2, CEP43, CBLN2, ZNF808, RSBN1L, LMO1, ZNF799, SNORD42B, GPBP1L1,
CFAP77, ALG10, UBE2R2, C1S, TSEN54, METTL26, DNAJC11, SERTAD2, NME1, TMEM263, SFRP5, KAT2B, CPSF1, CYP46A1, LANCL3, C2CD5, OXLD1, TEF, SCN2A, TOMM20, RNF126, MOB3B, MAFG, IL6R, DNAJC7,
KNDC1, HSCB, SOX13, EPHX4, ANO5, EGR3, TNFRSF19, ARL4C, B3GNT9, MTRFR, ZMYND19, GGT8P, FIS1, SNORD1C, CORO1C, GNAI1, PRSS35, ZNF252P, TGFB3, IREB2, MIR3615, TRIM9, HS6ST3, RAB40B, CLU,
FRMD6-AS1, ANKRD31, MTFP1, PIGC, CFAP61, NPBWR1, GALNT16, SDC1, NOP10, TAF15, LSMEM1, SLC44A1, HPS6, ADGRA3, PCNT, SCAF4, GPN3, CDC20, DMKN, CD8A, SLC16A6, USP36, NPTN, MAGIX, SPR,
FAM167B, DHRS4-AS1, BTG2, CACNB3, MAPK8IP3, LOC100288069, ITGA9, USP25, DNAJC1, MMP16, MUCL1, AKR1B1, UNC45A, MPLKIP, MCTP1, MIR3155B, PLEC, USP22, ZNF664, LOC100505666, GADD45G, DIRC3, SNORD91A, UBA6, FAM193A,
ZDHHC13, MIEF1, CENATAC, WDR88, LYSMD1, RBM19, AGMAT, LINC00525, HYOU1, ZFP42, ZFP14, HTR1A, TBPL1, AXDND1, SNX33, SCARNA2, IGF2BP1, PAN3-AS1, STAG1, CYB5R1, KCNG3, MIR148B, CDIP1, SFT2D3, MAP4K2,
OR2T2, RAMP1, INCENP, TIMM50, R3HCC1, AUH, NFATC1, TIPRL, FBXL19-AS1, MIR630, CCDC184, OAZ1, FAM220A, IL17D, SCN5A, CCDC66, ANKRD19P, RASL11B, TDRD7, DDX42, ALDH9A1, CYB5R4, TLL1, NDUFAB1, HASPIN,
HHAT, OTX1, ZNF236, PRICKLE3, NGDN, SOHLH1, CXorf38, BMPER, ANGPTL4, EPC2, BCR, F3, AGO1, SNRPD1, BCL6B, NGFR, PLXNA4, LOC344967, RPL5, MUC5B, OAF, ARHGEF16, PPA2, FEM1A, CENPV,
CIAO2A, LINC00518, MYO5B, SLC15A1, CD209, THAP2, MIR1257, CCT7, PRR29, CA10, CCDC148, IRGM, ZSCAN25, MEMO1, PCTP, MIR3648-1, GHRH, GGPS1, NTRK3, RPL23AP82, PLD6, COL13A1, WDR17, CAND1, GON7,
ITGA1, WNK1, TRAPPC14, PSG11, MICAL1, CRK, PTPRO, ELK4, CASP9, ELFN2, UQCC4, HIBADH, GMPR, MYH7, MIR532, DENR, NCEH1, ANP32B, LLGL2, INO80D, RFX7, NDUFS6, DENND6B, CLPB, DRC8,
PDE5A, CARMIL1, GLRA3, GOT2, SCAMP3, RIC3, ATP9A, MAN1C1, KLF1, CASP7, TBCB, ADAMTSL3, PARM1, MSC, TMEM134, ABCB6, B4GALT6, SHCBP1, MIR145, GPCPD1, IRS1, FKBP7, MIR4787, UQCC5, H2BC17,
TTC31, SRSF8, OTOF, PTGS1, CASP6, GOLGA1, SAR1B, VSIR, RABEP1, LDLRAD4, FAM120AOS, CD274, ADAMTS4, FUCA2, TRAPPC5, GHITM, STXBP3, TMEM145, CCDC117, SAT1, LCE3D, CRH, IFI27L2, SERPINE2, EPO,
GSTA4, PSMC4, PDLIM7, TRAPPC3, CCDC178, RNFT2, LXN, PRIMPOL, ZNF878, MAP2K1, KMT2E, WDR82, FMNL2, KDELR3, SLC25A18, ELFN1, MIR100HG, SPG11, LRRC38, STAU2, WNT4, ZDHHC5, POLR1F, MECOM, IKBIP,
RBM15B, RCOR2, ARHGAP42, HOMER1, RHOBTB3, SBDS, TXNRD2, PPP1R16B, RPN2, MARCHF2, SNORD115-8, SFN, TEAD4, PCDH10, TLX3, LYL1, PSMD6, SDHAP3, SMAD7, REPS1, SNORD139, SP1, PCDHA3, UGT3A2, ATP2B4,
SGSM2, MRPL11, BANP, ARID4B, SORCS3, LINC01621, MIR940, CDK9, CTNNA1, GRK2, DNM1, NMT2, NEK8, RUSC2, INAVA, DUSP2, PODXL, ZFP36L1, CSRNP1, CHST8, H2AX, EPS8L2, LZTR1, COL5A1, GLIPR2,
RSPH3, USP4, ANKHD1-EIF4EBP3, TMEM239, IVNS1ABP, LINC00240, RGPD5, PLPPR5, SKIC3, EFCAB13, CIMIP5, EEF1A2, TSHR, RETREG3, TUBGCP2, BATF3, MBOAT7, HYAL2, ZNF22-AS1, ZNF268, KIRREL1, CCDC110, MTNAP1, DNAJB8-AS1, UBE3D,
TFE3, FBXL9P, ALKBH5, ZFYVE16, MVP, MGRN1, HECA, PEG10, MIR3925, PLAAT5, MIR130A, ST3GAL5, SPRR2A, MYL6, WFDC10A, LDAF1, FAM32A, HOXB2, SNX8, ZFAND5, FAM215A, ZXDC, SRGAP3, UBR2, MRPS33,
ZNF692, EMX2, RGS9BP, NAP1L1, SH2D5, INKA2, LINC01465, SNORA24, C18orf54, CELSR3, TERF2, LKAAEAR1, ATL1, TELO2, SKA3, PCGF5, FNDC4, ATCAY, FOSL2, WDR3, TNFSF12-TNFSF13, RINL, MIR1908, ANTKMT, CRIP1,
RPS3, PDGFRL, TRIM4, UBAC1, PYCR3, CNNM4, ASAP3, ALDH6A1, EPHA7, COG8, EPHX1, SUCO, EMID1, SLC16A1, YJEFN3, GRIN3A, PNOC, UTP25, OSBPL8, STXBP4, CEACAM5, MAX, DDAH1, GPX4, NRBF2,
CRYBB2P1, NPRL2, MTF2, EIF2S1, PCP4, PGPEP1, WFDC2, NR6A1, SATB2, LOC643542, SPDEF, CDH15, CARS2, PAWR, ZSCAN2, MRPS12, PTPRF, JUN, MALT1, VSIG10L, OIP5, SLAIN2, GALNS, SOCS2, SCGB2A2,
LOC100128076, ZNF528, LOX, SRRT, RILP, CWH43, CFAP410
